# USMG5

Organism: Homo sapiens
Source: miEAA, NPInter mature

microRNAs (3):
- hsa-miR-378a-5p
- hsa-miR-425-5p
- hsa-miR-16-1-3p
